# ADP biosynthetic process

Organism: Bos taurus
Source: Gene Ontology annotations
Aspect: biological process
Evidence codes: IBA biological aspect of ancestor; IEA electronic annotation

The chemical reactions and pathways resulting in the formation of ADP, adenosine 5'-diphosphate.

Genes annotated directly (4):
- AK1 (adenylate kinase 1): involved in, IEA
- AK2 (adenylate kinase 2): involved in, IEA; IBA
- AK3 (adenylate kinase 3): involved in, IEA
- AK4 (adenylate kinase 4): involved in, IEA

Identifier: GO:0006172
Synonyms: ADP anabolism; ADP biosynthesis; ADP formation; ADP synthesis
Parent terms: is a purine ribonucleotide biosynthetic process; is a purine ribonucleoside diphosphate biosynthetic process; is a ADP metabolic process
